LPAL2 (lipoprotein(a) like 2 (pseudogene))
Homo sapiens, LncTarD

Positively regulated targets (1):
- EGFR (epidermal growth factor receptor): Thyroid eye disease, ceRNA(miR-1287-5p), EGFR/AKT signaling pathway(+); PMID 33877318
